Organism: Homo sapiens
Source: miEAA, miRPathDB GO Biological process mature

microRNAs (1):
hsa-miR-133a-3p

microRNA set: negative regulation of interleukin-1 beta production
